Organism: Homo sapiens
Source: miEAA, NPInter mature

microRNAs (44):
- hsa-miR-384
- hsa-miR-188-3p
- hsa-miR-500a-3p
- hsa-miR-337-3p
- hsa-miR-221-3p
- hsa-miR-764
- hsa-miR-141-3p
- hsa-miR-181d-5p
- hsa-miR-323a-3p
- hsa-miR-3128
- hsa-miR-31-3p
- hsa-miR-202-3p
- hsa-miR-200c-3p
- hsa-miR-135a-3p
- hsa-miR-4262
- hsa-miR-1178-3p
- hsa-miR-149-3p
- hsa-miR-527
- hsa-miR-139-3p
- hsa-miR-181b-5p
- hsa-miR-3182
- hsa-miR-654-3p
- hsa-miR-561-3p
- hsa-miR-222-3p
- hsa-miR-577
- hsa-miR-485-3p
- hsa-miR-144-3p
- hsa-miR-1321
- hsa-miR-379-3p
- hsa-miR-411-3p
- hsa-miR-942-5p
- hsa-miR-145-3p
- hsa-miR-380-3p
- hsa-miR-181a-3p
- hsa-miR-429
- hsa-miR-1231
- hsa-miR-200a-3p
- hsa-miR-4307
- hsa-miR-136-3p
- hsa-miR-181c-3p
- hsa-miR-2276-3p
- hsa-miR-3119
- hsa-miR-518a-3p
- hsa-miR-200b-3p

microRNA set: ZNF302
